Organism: Homo sapiens
Source: Enrichr library Rare Diseases GeneRIF Gene Lists
Set type: genes associated with a disease
Resource: https://www.ncbi.nlm.nih.gov/gene/about-generif

Genes (53):
- METTL1 (methyltransferase 1, tRNA methylguanosine)
- CLDN16 (claudin 16)
- GNA11 (G protein subunit alpha 11)
- GDNF (glial cell derived neurotrophic factor)
- SLC12A3 (solute carrier family 12 member 3)
- SBDS (SBDS ribosome maturation factor)
- TNFRSF11B (TNF receptor superfamily member 11b)
- SLC4A1 (solute carrier family 4 member 1 (Diego blood group))
- NSD1 (nuclear receptor binding SET domain protein 1)
- PCBD1 (pterin-4 alpha-carbinolamine dehydratase 1)
- CYP24A1 (cytochrome P450 family 24 subfamily A member 1)
- BMP4 (bone morphogenetic protein 4)
- SLC34A1 (solute carrier family 34 member 1)
- CD44 (CD44 molecule (IN blood group))
- TRPM6 (transient receptor potential cation channel subfamily M member 6)
- AMMECR1 (AMMECR nuclear protein 1)
- SLC22A12 (solute carrier family 22 member 12)
- KL (klotho)
- FXYD2 (FXYD domain containing ion transport regulator 2)
- AIRE (autoimmune regulator)
- MT-ND4L (mitochondrially encoded NADH 4L dehydrogenase)
- IGF1R (insulin like growth factor 1 receptor)
- CLCN5 (Cl-/H+ antiporter 5)
- CLCNKB (chloride voltage-gated channel Kb)
- CA2 (carbonic anhydrase 2)
- ATP6V1B1 (ATPase H+ transporting V1 subunit B1)
- HNF4A (hepatocyte nuclear factor 4 alpha)
- SLC26A3 (solute carrier family 26 member 3)
- SPP1 (secreted phosphoprotein 1)
- GRHPR (glyoxylate and hydroxypyruvate reductase)
- SLC34A3 (solute carrier family 34 member 3)
- HNF1B (HNF1 homeobox B)
- TRPV5 (transient receptor potential cation channel subfamily V member 5)
- PIK3R1 (phosphoinositide-3-kinase regulatory subunit 1)
- XDH (xanthine dehydrogenase)
- CLPB (ClpB family mitochondrial disaggregase)
- CASR (calcium sensing receptor)
- FAM20A (FAM20A golgi associated secretory pathway pseudokinase)
- AGXT (alanine--glyoxylate aminotransferase)
- KCNJ1 (potassium inwardly rectifying channel subfamily J member 1)
- PTH1R (parathyroid hormone 1 receptor)
- SLC12A1 (solute carrier family 12 member 1)
- ATP6V0A4 (ATPase H+ transporting V0 subunit a4)
- FGF23 (fibroblast growth factor 23)
- BSND (barttin CLCNK type accessory subunit beta)
- OCRL (OCRL inositol polyphosphate-5-phosphatase)
- LAMA2 (laminin subunit alpha 2)
- CLDN19 (claudin 19)
- PTH (parathyroid hormone)
- PHEX (phosphate regulating endopeptidase X-linked)
- SLC26A1 (solute carrier family 26 member 1)
- VDR (vitamin D receptor)
- ALPL (alkaline phosphatase, biomineralization associated)

Gene set: Nephrocalcinosis
